Organism: Dictyostelium discoideum
Source: Gene Ontology annotations
Aspect: molecular function
Evidence codes: IBA biological aspect of ancestor

Genes annotated directly (1):
- DDB_G0288889 (hypothetical protein): enables, IBA

GO term: SCF ubiquitin ligase complex binding
Binding to a SCF ubiquitin ligase complex.
Identifier: GO:1905761
Synonyms: CDL1 complex binding; CRL1 complex binding; Cul1-RING ubiquitin ligase complex binding; cullin-RING ligase 1 binding; SCF complex binding; Skp1/Cul1/F-box protein complex binding
Parent terms: is a protein-containing complex binding
